Cell type: Circulating fetal cell, Peripheral blood
Species: Homo sapiens
Database: CellMarker 2.0
Papers: Applying a test system for discriminating fetal from maternal cells. Prenatal diagnosis 2003 (PMID 12913866)
Tissue: Peripheral blood
Condition: normal

Marker genes (1):
- TFRC (transferrin receptor): reported as CD71; experiment (PMID 12913866)
